Gene set: PMC7553275-ppat.1008851.s008.xlsx-UP Ehec Genes overlap-Common To Jejunim And Ileum
Species: Homo sapiens
Database: Enrichr library Rummagene signatures
Study: PMC7553275
Set type: gene sets mined from supplementary tables of open-access papers
Resource: https://rummagene.com/

Labelled up (23):
- ARL6IP1 (ARL6 interacting reticulophagy regulator 1)
- CAMK2D (calcium/calmodulin dependent protein kinase II delta)
- CCNC (cyclin C)
- CD2AP (CD2 associated protein)
- CDC50A (cell division cycle 50 P4-ATPase accessory subunit A)
- CMPK1 (cytidine/uridine monophosphate kinase 1)
- DEK (DEK proto-oncogene)
- GNG12 (G protein subunit gamma 12)
- MBNL2 (muscleblind like splicing regulator 2)
- MCU (mitochondrial calcium uniporter)
- MRPL14 (mitochondrial ribosomal protein L14)
- MTPN (myotrophin)
- NIPSNAP2 (nipsnap homolog 2)
- PRKAR1A (protein kinase cAMP-dependent type I regulatory subunit alpha)
- PRRC1 (proline rich coiled-coil 1)
- RAD21 (RAD21 cohesin complex component)
- SELENOK (selenoprotein K)
- TBC1D15 (TBC1 domain family member 15)
- TCIM (transcriptional and immune response regulator)
- TVP23B (trans-golgi network vesicle protein 23 homolog B)
- TVP23C (trans-golgi network vesicle protein 23 homolog C)
- TVP23C-CDRT4 (TVP23C-CDRT4 readthrough)
- WASL (WASP like actin nucleation promoting factor)
